Organism: Homo sapiens
Source: DSigDB
Evidence: text mining of abstracts

Genes named with it (8):
- CASP3 (caspase 3): PMID 21613753, 23598810, 20036128, 23228325, 20112033, 22415003
- CD4 (CD4 molecule): PMID 23550092, 24968686, 23828913, 20976537, 21876216, 20132081
- CYREN (cell cycle regulator of NHEJ): PMID 24396517, 21168478, 23843402, 22472320, 21878726, 21498167
- IL6 (interleukin 6): PMID 23228325, 20505289, 20505289, 23335378, 22732142, 22732142
- REG1A (regenerating family member 1 alpha): PMID 21341164, 20042617, 22090405, 23130193, 25103395, 22183844
- REG3A (regenerating family member 3 alpha): PMID 23478341, 20573599, 20573599, 24513126, 23010477
- RHO (rhodopsin): PMID 22165093, 24736780, 22237852, 22370760, 24881599
- SLC25A1 (solute carrier family 25 member 1): PMID 21736954, 23155050, 21745592, 23578277, 24440820, 21705805

Compound: CITICOLINE SODIUM
